PFOCR Pathway Figure Associations 2024
Organism: Homo sapiens
Source: Harmonizome
Sets of genes/proteins extracted from pathway figures in research publications using optical character recognition, updated for 2024

## PMC3185727__F1
Illustration of the endogenous RNAi pathway and therapeutic mimics (Pathway Figure Optical Character Recognition, )
Genes: AGO2, DGCR8, DROSHA

## PMC2700213__F1
Genetic variants in pigmentation genes, pigmentary phenotypes, and risk of skin cancer in Caucasians (Pathway Figure Optical Character Recognition, )
Genes: ASIP, ATRN, POMC, SLC24A5, TYRP1

## PMC3118659__F13
NAD+ biosynthesis and salvage pathways (Pathway Figure Optical Character Recognition, )
Genes: NAMPT, NAPRT, QPRT

## PMC3165008__F1
An iron homeostasis regulatory circuit with reciprocal roles in Candida albicans commensalism and pathogenesis (Pathway Figure Optical Character Recognition, )
Genes: CFL1, HMX1, SIT1, TRA

## PMC3121598__F10
The interplay between leptin, IGF-1 and AB42 (Pathway Figure Optical Character Recognition, )
Genes: EBP, IGF1, IGF1R, IRS1

## PMC2868782__F3
Comparison of protein and gene expression studies (Pathway Figure Optical Character Recognition, )
Genes: MTOR, POR, SAFB

## PMC3183400__F4
New Insights into insulin resistance in the diabetic heart (Pathway Figure Optical Character Recognition, )
Genes: IRS1, SOCS3, STAT3

## PMC2781509__F1
Folate-mediated one-carbon metabolism (Pathway Figure Optical Character Recognition, )
Genes: ADO, MTHFR, SHMT1

## PMC3185539__F1
Summary of NSP1 inhibition of the innate immune response pathway (Pathway Figure Optical Character Recognition, )
Genes: IRF3, STAT1, STAT2, TBK1, TLR3

## PMC3186046__F1
S1P receptor subtype-specific heterotrimeric G protein coupling and intracellular signaling mechanisms (Pathway Figure Optical Character Recognition, )
Genes: PTEN, RHO, S1PR1, S1PR2, S1PR3

## PMC3181220__F3
Novel treatment strategies for patients with relapsed classical Hodgkin lymphoma. (Pathway Figure Optical Character Recognition, )
Genes: EIF4E, PTEN, RHEB, TSC1, TSC2

## PMC3183592__F1
Normal hepatic methionine metabolism (Pathway Figure Optical Character Recognition, )
Genes: CBS, PC, PEMT

## PMC3185234__F1
Enterohepatic circulation of the bile (Pathway Figure Optical Character Recognition, )
Genes: ABCG5, ABCG8, CYP7A1

## PMC2869521__F4
Solid tumors activate the NFKB pathway to maintain cell survival (Pathway Figure Optical Character Recognition, )
Genes: CYLD, MTOR, RALB, TBK1

## PMC2834303__F9
PI3K-Akt pathway negatively regulates LPS signaling and gene expression in mouse macrophages by inhibiting the activation of MAPKs (Pathway Figure Optical Character Recognition, )
Genes: ATF2, EGR1, PDK1, PTEN, TF, TNF

## PMC2946881__F1
Regulation of adipogenesis by canonical Wnt signaling cascade (Pathway Figure Optical Character Recognition, )
Genes: APC, CTNNB1, LRP5

## PMC2712453__F7
Signaling pathway inferred from a gene regulatory network (Pathway Figure Optical Character Recognition, )
Genes: BET1, CDC42, COP1, FAR1

## PMC3185594__F8
Signaling pathways involved in JSRV Env-induced cell transformation (Pathway Figure Optical Character Recognition, )
Genes: HYAL2, MTOR, RAC1, RHEB, SRC, TLR4

## PMC3195227__F1
A schematic diagram of the kynurenine pathway (Pathway Figure Optical Character Recognition, )
Genes: ACMSD, KMO, KYNU, QPRT

## PMC2859139__F1
Immunoregulatory pathways (Pathway Figure Optical Character Recognition, )
Genes: CD28, CD40, IFNG, TGFB1

## PMC2712626__F1
The Double Life of Irs (Pathway Figure Optical Character Recognition, )
Genes: FOXA2, FOXO1, IRS1, IRS2, TG

## PMC3002356__F6
Proposed model of GS-mediated apoptosis in HNSCC cells (Pathway Figure Optical Character Recognition, )
Genes: BAD, BAX, BID, FADD

## PMC3198893__F4
One of the networks of genes commonly induced in both dendritic cells and macrophages when infected by bacteria, in both human and mouse (Pathway Figure Optical Character Recognition, )
Genes: ABCC3, ETS2, KLF6, MARCKS, PLSCR1, PTPN12

## PMC2798195__F9
Proposed mechanism for pathogenesis due to H (Pathway Figure Optical Character Recognition, )
Genes: CD14, TLR1, TLR2, TLR4, TLR6

## PMC2718747__F10
A model of EGF/EGFR-induced inhibition of a Luminal-A phenotype in MCF-7 cells (Pathway Figure Optical Character Recognition, )
Genes: EGF, EGFR, GATA3

## PMC3023470__F9
Schematic illustration of the sphingolipid metabolic pathway in CHO cells expressing SPHK1/2 and hSPNS2 (Pathway Figure Optical Character Recognition, )
Genes: SPHK1, SPHK2, SPNS2

## PMC3181077__F1
NFKB activation pathways and the impact of S-glutathionylation (Pathway Figure Optical Character Recognition, )
Genes: IL1B, RELA, RELB

## PMC3081924__F10
Model for SENP2-mediated modulation of Mdm2 in regulating p53 (Pathway Figure Optical Character Recognition, )
Genes: MDM2, PML, SENP2

## PMC2712597__F6
Ubiquitin-like protein activation by E1 enzymes: the apex for downstream signalling pathways (Pathway Figure Optical Character Recognition, )
Genes: MOCS3, NFS1, RHCE, RHD, URM1

## PMC3051001__F1
RIP1 COMES BACK TO LIFE AS A CELL DEATH REGULATOR IN TNFR1 SIGALING (Pathway Figure Optical Character Recognition, )
Genes: CD40, TNF, TRAF2

